retinal ganglion cell axon guidance
Homo sapiens, Gene Ontology annotations

The process in which the migration of an axon growth cone of a retinal ganglion cell (RGC) is directed to its target in the brain in response to a combination of attractive and repulsive cues.

Identifier: GO:0031290
Synonyms: retinal ganglion cell axon pathfinding
Parent terms: is a axon guidance
Aspect: biological process
Evidence codes: IBA biological aspect of ancestor; IDA direct assay; IEA electronic annotation; ISS sequence or structural similarity

Genes annotated directly (7):
- ALCAM (activated leukocyte cell adhesion molecule): involved in, ISS
- EPHB1 (EPH receptor B1): involved in, ISS
- NRP1 (neuropilin 1): involved in, ISS; IEA
- PTPRM (protein tyrosine phosphatase receptor type M): involved in, IDA PMID:15080886
- ROBO2 (roundabout guidance receptor 2): involved in, ISS
- SLIT2 (slit guidance ligand 2): involved in, IDA PMID:10864954; IDA PMID:19498462; IBA; IEA
- VEGFA (vascular endothelial growth factor A): involved in, ISS; IEA
